# endoplasmic reticulum polarization

Organism: Rattus norvegicus
Source: Gene Ontology annotations
Aspect: biological process
Evidence codes: ISO sequence orthology; ISS sequence or structural similarity

The endoplasmic reticulum organization process that results in the structure of the endoplasmic reticulum being oriented in the cell. Endoplasmic reticulum polarization serves as a mechanism to compartmentalize cellular activities and to establish cell polarity.

Genes annotated directly (1):
- Shtn1 (shootin 1): involved in, ISS; ISO

Identifier: GO:0061163
Synonyms: ER polarization
Parent terms: is a endoplasmic reticulum organization
